Organism: Homo sapiens
Source: KEA3, BioGRID 2021 library
Content: binding partners from BioGRID

Interacting proteins (98):
ABI2, ABI3, ABL1, APP, ARHGEF6, ARHGEF7, BCAR1, BRAF, BRD4, CAPNS1, CASP3, CDC42, CDH1, CDKN2AIP, CKB, CSK, DOCK2, DST, EEF2, ELAVL1, EP300, ERP44, FBXO28, FGB, FSD1,
G6PD, GDI1, GIT1, GIT2, GSK3B, H4C6, HCK, HSPA5, ICAM1, ILKAP, ISOC1, KIF14, KIFAP3, LCK, LDHB, LPXN, MAPK14, MAPK3, MCM3, MKNK1, MYC, MYH10, MYL2, MYO6, NCK1,
NCK2, NPEPPS, NR2C2, NTRK1, OCRL, OPTN, OR10H3, PAFAH1B1, PAK1, PAK2, PDIA3, PFAS, PLAA, PLK2, PPM1A, PPP1CA, PPP1CB, PSME1, PXN, RAC1, RAC2, RAF1, RHOJ, RIOK3, SCLT1,
SCLY, SFN, SH3KBP1, SH3RF3, SKP1, SNRNP27, SORBS3, SOX2, SPRING1, SRC, STAT1, TGM2, THOC3, TLR9, UBE2R2, UBFD1, USP47, YWHAB, YWHAE, YWHAG, YWHAH, YWHAZ, ZFYVE19

Kinase: PAK2 (p21 (RAC1) activated kinase 2)
